microRNA set: GO0035058 nonmotile primary cilium assembly
Species: Homo sapiens
Database: miEAA, miRWalk GO mature

microRNAs (6):
hsa-miR-186-5p, hsa-miR-340-5p, hsa-miR-590-3p, hsa-miR-26b-5p, hsa-miR-335-5p, hsa-miR-92a-3p
